MRF binding (GO:0043426)
Homo sapiens, miEAA, GO Annotations indirect mature

microRNAs (87):
hsa-let-7e-5p, hsa-miR-100-5p, hsa-miR-1245a, hsa-miR-1251-5p, hsa-miR-1252-3p, hsa-miR-125b-5p, hsa-miR-1264, hsa-miR-1301-3p, hsa-miR-137-3p, hsa-miR-1470, hsa-miR-155-5p, hsa-miR-15a-5p, hsa-miR-15b-5p, hsa-miR-16-5p, hsa-miR-186-5p, hsa-miR-1915-3p, hsa-miR-195-5p, hsa-miR-218-5p, hsa-miR-219a-1-3p, hsa-miR-23b-3p, hsa-miR-2681-5p, hsa-miR-302c-5p, hsa-miR-3140-5p, hsa-miR-3143, hsa-miR-3183,
hsa-miR-324-3p, hsa-miR-325, hsa-miR-329-3p, hsa-miR-335-5p, hsa-miR-338-5p, hsa-miR-33a-3p, hsa-miR-345-3p, hsa-miR-362-3p, hsa-miR-3620-3p, hsa-miR-374a-5p, hsa-miR-3941, hsa-miR-4264, hsa-miR-4268, hsa-miR-4328, hsa-miR-4469, hsa-miR-4471, hsa-miR-4517, hsa-miR-454-3p, hsa-miR-4635, hsa-miR-4641, hsa-miR-4643, hsa-miR-4667-3p, hsa-miR-4684-5p, hsa-miR-4686, hsa-miR-4723-3p,
hsa-miR-4765, hsa-miR-4797-3p, hsa-miR-483-3p, hsa-miR-500a-5p, hsa-miR-517-5p, hsa-miR-5187-3p, hsa-miR-5193, hsa-miR-543, hsa-miR-5586-3p, hsa-miR-5680, hsa-miR-5681b, hsa-miR-571, hsa-miR-601, hsa-miR-603, hsa-miR-628-3p, hsa-miR-6507-3p, hsa-miR-6512-5p, hsa-miR-660-3p, hsa-miR-6729-3p, hsa-miR-6749-3p, hsa-miR-6750-5p, hsa-miR-6764-5p, hsa-miR-6769b-3p, hsa-miR-6784-5p, hsa-miR-6822-5p,
hsa-miR-6828-3p, hsa-miR-708-5p, hsa-miR-7113-5p, hsa-miR-767-3p, hsa-miR-769-5p, hsa-miR-802, hsa-miR-8059, hsa-miR-8079, hsa-miR-8485, hsa-miR-935, hsa-miR-941, hsa-miR-942-5p
